Organism: Mus musculus
Source: Mouse Genome Informatics, Mammalian Phenotype annotations of single-gene genotypes

Genes whose perturbation gives this phenotype (4):
- Slitrk4 (SLIT and NTRK-like family, member 4): Slitrk4<tm1.1Jaru>/Y PMID:38736483
- Or10ad1c (olfactory receptor family 10 subfamily AD member 1C): Or10ad1c<tm1.1Hsak>/Or10ad1c<tm1.1Hsak> PMID:30643144
- Or5an6 (olfactory receptor family 5 subfamily AN member 6): Or5an6<tm2.1(tauEGFP)Hsak>/Or5an6<tm2.1(tauEGFP)Hsak> PMID:30643144
- Scn1a (sodium channel, voltage-gated, type I, alpha): Scn1a<tm1Wac>/Scn1a<+> PMID:22914087

Further genes annotated to more specific terms (9):
- Shank3 (SH3 and multiple ankyrin repeat domains 3)
- Celf6 (CUGBP, Elav-like family member 6)
- Slc18a2 (solute carrier family 18 (vesicular monoamine), member 2)
- Cntnap2 (contactin associated protein-like 2)
- Atp6v1b1 (ATPase, H+ transporting, lysosomal V1 subunit B1)
- Drd2 (dopamine receptor D2)
- Arhgap32 (Rho GTPase activating protein 32)
- Slc6a3 (solute carrier family 6 (neurotransmitter transporter, dopamine), member 3)
- Gnal (guanine nucleotide binding protein, alpha stimulating, olfactory type)

Phenotype: abnormal olfactory behavior
any anomaly in the actions, reactions, or performance of an organism in response to an odor
Identifier: MP:0020852
Synonyms: abnormal behavioral response to scent; abnormal behavioral response to smell; abnormal behavioural response to odour; abnormal behavioural response to scent; abnormal behavioural response to smell; abnormal olfactory behaviour
Parent terms: is a abnormal cognition
Child terms with annotated genes: abnormal response to novel odor (10)
